Compound: PD227575
Species: Homo sapiens
Database: Probes & Drugs

Targets (5):
- PTPN11 (protein tyrosine phosphatase non-receptor type 11): biochemical pActivity 4.85
- CYP2C19 (cytochrome P450 family 2 subfamily C member 19): biochemical pActivity 6.45
- MAPT (microtubule associated protein tau): biochemical pActivity 6.3
- CYP2D6 (cytochrome P450 family 2 subfamily D member 6 (gene/pseudogene)): biochemical pActivity 6.05
- CYP3A4 (cytochrome P450 family 3 subfamily A member 4): biochemical pActivity 5.15
